Set: natural killer cell mediated cytotoxicity
Species: Homo sapiens
Database: Harmonizome dataset KEGG Pathways
Description: The directed killing of a target cell by a natural killer cell through the release of granules containing cytotoxic mediators or through the engagement of death receptors. (Gene Ontology, GO_0042267)
Link: http://www.genome.jp/kegg/pathway/hsa/hsa04650.html
Set type: pathway
Association: protein-pathway associations from curated pathways
Measurement: association by literature curation

Genes (129):
- ARAF (A-Raf proto-oncogene, serine/threonine kinase)
- BID (BH3 interacting domain death agonist)
- BRAF (B-Raf proto-oncogene, serine/threonine kinase)
- CASP3 (caspase 3)
- CD244 (CD244 molecule)
- CD247 (CD247 molecule)
- CD48 (CD48 molecule)
- CSF2 (colony stimulating factor 2)
- FAS (Fas cell surface death receptor)
- FASLG (Fas ligand)
- FCER1G (Fc epsilon receptor Ig)
- FCGR3A (Fc gamma receptor IIIa)
- FCGR3B (Fc gamma receptor IIIb)
- FYN (FYN proto-oncogene, Src family tyrosine kinase)
- GRB2 (growth factor receptor bound protein 2)
- GZMB (granzyme B)
- HCST (hematopoietic cell signal transducer)
- HLA-A (major histocompatibility complex, class I, A)
- HLA-B (major histocompatibility complex, class I, B)
- HLA-C (major histocompatibility complex, class I, C)
- HLA-E (major histocompatibility complex, class I, E)
- HLA-G (major histocompatibility complex, class I, G)
- HRAS (HRas proto-oncogene, GTPase)
- ICAM1 (intercellular adhesion molecule 1)
- ICAM2 (intercellular adhesion molecule 2)
- IFNA1 (interferon alpha 1)
- IFNA10 (interferon alpha 10)
- IFNA13 (interferon alpha 13)
- IFNA14 (interferon alpha 14)
- IFNA16 (interferon alpha 16)
- IFNA17 (interferon alpha 17)
- IFNA2 (interferon alpha 2)
- IFNA21 (interferon alpha 21)
- IFNA4 (interferon alpha 4)
- IFNA5 (interferon alpha 5)
- IFNA6 (interferon alpha 6)
- IFNA7 (interferon alpha 7)
- IFNA8 (interferon alpha 8)
- IFNAR1 (interferon alpha and beta receptor subunit 1)
- IFNAR2 (interferon alpha and beta receptor subunit 2)
- IFNB1 (interferon beta 1)
- IFNG (interferon gamma)
- IFNGR1 (interferon gamma receptor 1)
- IFNGR2 (interferon gamma receptor 2)
- ITGAL (integrin subunit alpha L)
- ITGB2 (integrin subunit beta 2)
- KIR2DL1 (killer cell immunoglobulin like receptor, two Ig domains and long cytoplasmic tail 1)
- KIR2DL2 (killer cell immunoglobulin like receptor, two Ig domains and long cytoplasmic tail 2)
- KIR2DL3 (killer cell immunoglobulin like receptor, two Ig domains and long cytoplasmic tail 3)
- KIR2DL4 (killer cell immunoglobulin like receptor, two Ig domains and long cytoplasmic tail 4)
- KIR2DL5A (killer cell immunoglobulin like receptor, two Ig domains and long cytoplasmic tail 5A)
- KIR2DS1 (killer cell immunoglobulin like receptor, two Ig domains and short cytoplasmic tail 1)
- KIR2DS2 (killer cell immunoglobulin like receptor, two Ig domains and short cytoplasmic tail 2)
- KIR3DL1 (killer cell immunoglobulin like receptor, three Ig domains and long cytoplasmic tail 1)
- KIR3DL2 (killer cell immunoglobulin like receptor, three Ig domains and long cytoplasmic tail 2)
- KLRC1 (killer cell lectin like receptor C1)
- KLRC2 (killer cell lectin like receptor C2)
- KLRC3 (killer cell lectin like receptor C3)
- KLRD1 (killer cell lectin like receptor D1)
- KLRK1 (killer cell lectin like receptor K1)
- KRAS (KRas proto-oncogene, GTPase)
- LAT (linker for activation of T cells)
- LCK (LCK proto-oncogene, Src family tyrosine kinase)
- LCP2 (lymphocyte cytosolic protein 2)
- MAP2K1 (mitogen-activated protein kinase kinase 1)
- MAP2K2 (mitogen-activated protein kinase kinase 2)
- MAPK1 (mitogen-activated protein kinase 1)
- MAPK3 (mitogen-activated protein kinase 3)
- MICA (MHC class I polypeptide-related sequence A)
- MICB (MHC class I polypeptide-related sequence B)
- NCR1 (natural cytotoxicity triggering receptor 1)
- NCR2 (natural cytotoxicity triggering receptor 2)
- NCR3 (natural cytotoxicity triggering receptor 3)
- NFAT5 (nuclear factor of activated T cells 5)
- NFATC1 (nuclear factor of activated T cells 1)
- NFATC2 (nuclear factor of activated T cells 2)
- NFATC3 (nuclear factor of activated T cells 3)
- NFATC4 (nuclear factor of activated T cells 4)
- NRAS (NRAS proto-oncogene, GTPase)
- PAK1 (p21 (RAC1) activated kinase 1)
- PIK3CA (phosphatidylinositol-4,5-bisphosphate 3-kinase catalytic subunit alpha)
- PIK3CB (phosphatidylinositol-4,5-bisphosphate 3-kinase catalytic subunit beta)
- PIK3CD (phosphatidylinositol-4,5-bisphosphate 3-kinase catalytic subunit delta)
- PIK3CG (phosphatidylinositol-4,5-bisphosphate 3-kinase catalytic subunit gamma)
- PIK3R1 (phosphoinositide-3-kinase regulatory subunit 1)
- PIK3R2 (phosphoinositide-3-kinase regulatory subunit 2)
- PIK3R3 (phosphoinositide-3-kinase regulatory subunit 3)
- PIK3R5 (phosphoinositide-3-kinase regulatory subunit 5)
- PLCG1 (phospholipase C gamma 1)
- PLCG2 (phospholipase C gamma 2)
- PPP3CA (protein phosphatase 3 catalytic subunit alpha)
- PPP3CB (protein phosphatase 3 catalytic subunit beta)
- PPP3CC (protein phosphatase 3 catalytic subunit gamma)
- PPP3R1 (protein phosphatase 3 regulatory subunit B, alpha)
- PPP3R2 (protein phosphatase 3 regulatory subunit B, beta)
- PRF1 (perforin 1)
- PRKCA (protein kinase C alpha)
- PRKCG (protein kinase C gamma)
- PTK2B (protein tyrosine kinase 2 beta)
- PTPN11 (protein tyrosine phosphatase non-receptor type 11)
- PTPN6 (protein tyrosine phosphatase non-receptor type 6)
- RAC1 (Rac family small GTPase 1)
- RAC2 (Rac family small GTPase 2)
- RAC3 (Rac family small GTPase 3)
- RAF1 (Raf-1 proto-oncogene, serine/threonine kinase)
- SH2D1A (SH2 domain containing 1A)
- SH2D1B (SH2 domain containing 1B)
- SH3BP2 (SH3 domain binding protein 2)
- SHC1 (SHC adaptor protein 1)
- SHC2 (SHC adaptor protein 2)
- SHC3 (SHC adaptor protein 3)
- SHC4 (SHC adaptor protein 4)
- SOS1 (SOS Ras/Rac guanine nucleotide exchange factor 1)
- SOS2 (SOS Ras/Rho guanine nucleotide exchange factor 2)
- SYK (spleen associated tyrosine kinase)
- TNF (tumor necrosis factor)
- TNFRSF10A (TNF receptor superfamily member 10a)
- TNFRSF10B (TNF receptor superfamily member 10b)
- TNFRSF10C (TNF receptor superfamily member 10c)
- TNFRSF10D (TNF receptor superfamily member 10d)
- TNFSF10 (TNF superfamily member 10)
- TYROBP (transmembrane immune signaling adaptor TYROBP)
- ULBP1 (UL16 binding protein 1)
- ULBP2 (UL16 binding protein 2)
- ULBP3 (UL16 binding protein 3)
- VAV1 (vav guanine nucleotide exchange factor 1)
- VAV2 (vav guanine nucleotide exchange factor 2)
- VAV3 (vav guanine nucleotide exchange factor 3)
- ZAP70 (zeta chain of T cell receptor associated protein kinase 70)
